# Langerhans cell, Skin

Organism: Homo sapiens
Source: CellMarker 2.0
Tissue: Skin
Condition: normal

Marker genes (2):
- CD1A (CD1a molecule): experiment (PMID 26639680, 27149137, 28109175, 9349332)
- CD207 (CD207 molecule): experiment (PMID 33238152)

Cell Ontology: CL:0000453
Papers: Single-cell transcriptome analysis of human skin identifies novel fibroblast subpopulation and enrichment of immune subsets in atopic dermatitis. The Journal of allergy and clinical immunology 2020 (PMID 32035984) | T-lymphocyte-activating properties of epidermal antigen-presenting cells from normal and psoriatic skin: evidence that psoriatic epidermal antigen-presenting cells resemble cultured normal Langerhans cells. The Journal of investigative dermatology 1991 (PMID 1875046) | Presence of somatostatin in normal human epidermis. The British journal of dermatology 1998 (PMID 9349332) | Langerhans cells (CD1a and CD207), dermal dendrocytes (FXIIIa) and plasmacytoid dendritic cells (CD123) in skin lesions of leprosy patients. Microbial pathogenesis 2015 (PMID 26639680) | Meyerson Phenomenon as a Component of Melanoma in situ. Acta dermatovenerologica Croatica : ADC 2016 (PMID 27149137) | Langerhans cell markers CD1a and CD207 are the most rapidly responding genes in lesional psoriatic skin following adalimumab treatment. Experimental dermatology 2017 (PMID 28109175) | Epigenomics and Single-cell Sequencing Define a Developmental Hierarchy in Langerhans Cell Histiocytosis. Cancer discovery 2019 (PMID 31345789) | Single-cell transcriptomics combined with interstitial fluid proteomics defines cell type-specific immune regulation in atopic dermatitis. The Journal of allergy and clinical immunology 2020 (PMID 32344053)
